Organism: Homo sapiens
Source: ChEA3 tissue library, endocrine glands
Content: genes co-expressed with the factor in samples of this tissue

Co-expressed genes (300):
DXO, RP1-140J1.4, NUFIP1, THAP3, OVOS2P, ZG16, ANKK1, SNAI2, ABHD12B, SPDYE9, GLYATL2, NDST3, MOSPD3, AC073551.1, CPHL1P, CFL1P5, RP11-849F2.10, BTF3L4, PABPC1P3, BFAR, UTP18, RP11-809N15.3, RP11-587D21.1, SLC25A21, TARM1,
C1orf159, AC105339.1, RP11-468E2.2, RP11-120B7.1, SLC52A3, AC104306.1, H3P44, SLC22A2, FAM197Y8, CTD-3105H18.14, NANP, RP11-24M17.3, MRPL21, WT1, RP11-646I19.1, TOMM5, HSP90AA5P, RPS26P35, AOC4P, PMCHL1, ZNF232, TMEM191C, SLC52A2, LGALS4, RPL6P12,
CA5BP1, RNF2, TEX15, CTC-329H14.1, EEF1GP5, MRPL35, HNRNPA1L3, DUSP9, CTD-2325A15.3, CTD-2666L21.3, POLR1H, TMEM126A, RP11-355O1.7, VWA3B, WIZP1, AGMAT, NAA10, RP11-347J14.4, NXNL1, NBEAP3, RP4-612B18.1, WASHC2EP, OR7A17, SNAPC5, RP11-159F24.2,
RP4-781L3.1, HNRNPA1P56, PUDP, ADARB2, ANXA8L1, POLE4, RP11-365F18.1, RPL34P33, RP11-305L7.5, TMEM210, DOLPP1, CASP6, OGFOD2, RIMS1, ZNHIT6, RP11-423H2.1, TUBB8P5, RP11-302I18.1, PHKG1, GPKOW, GLYCTK, TMEM191B, CRMP1, SLC39A13, LINC01347,
SNRNP48, RP11-678D18.1, POLR2E, RP11-345P4.6, RPL37P15, RP11-165H4.2, RPL23AP3, RP11-561B11.1, RP11-452G18.2, SCAMP3, RP11-551L14.7, UQCC5, AL023875.1, RPS26P34, PAFAH1B3, WDCP, COIL, MEX3A, THAP10, RPL23AP18, CTC-470C15.1, SDF2, PRSS53, CMC1, RPL36AP13,
GNPDA2, SPMIP8, AC005752.10, NBPF17P, TAF1L, RP11-83M16.3, PSMD11, KPTN, RP11-20O24.4, RPL7P13, KCNH5, STRC, SAC3D1, CCDC175, AC006539.2, LCN15, FTLP10, RPL35P2, FAM86B1, TEX30, SLITRK1, PSMA5, DESI1, TIMM23, UGT2B15,
CH17-53B9.2, AP000620.1, RP11-401E5.2, RSBN1, TERB2, CT476828.20, RLIG1, ARF5, AC024937.4, AC010412.1, AC022405.1, RPS13P2, RP11-543B16.1, GAPDHP24, RP11-289K10.1, TSLIG2, C1orf53, SDHB, SNRNP40, MTRF1, HNF1A, RP11-85G20.1, RP11-33A14.3, FAM197Y3, RPL24P7,
RPL21P71, DUX4L17, HNRNPKP3, ANXA8, PLGRKT, CDC7, LSG1, RPL7P52, PET100, BYSL, NDUFB11, AC004692.5, RP11-727A23.1, FAM197Y7, RPL23AP64, SNRNP25, DNAJC8, NR2E3, CWC27, RP11-17M15.2, RPL36P16, RPS26P2, ACTBP9, AF277315.13, YWHAZP3,
XXBAC-BPG111L9.8, PPIAP6, SNAPC2, GMNN, TMEM39B, SPINDOC, TIMCC, EIF4BP6, SMIM22, PTPN1, USP42, RP11-416L21.1, AMZ1, RPL5P33, RP11-392P7.1, RPL21P75, RP11-38C17.1, RP11-686G8.1, RPL35AP33, AC005522.6, PDZD9, RAET1E, RUFY4, POLR2F, SLC47A1P1,
UNC119, BDKRB1, SLC5A6, RP11-111H13.1, TSACC, IKBKG, RPSAP12, ARPC4, PRICKLE3, RP1-140K8.2, WBP1LP2, TBC1D3I, RPL21P4, GTF2IP12, YBX1P1, RPL5P14, RP11-810P12.1, HSPA8P9, COX4I1P1, RP11-111F5.2, SREK1IP1, CTB-167G5.3, FNDC8, RP11-179H18.5, SGO1,
HNRNPKP1, UNGP1, SRD5A2, AF121897.4, CTD-2063L20.1, RPL24P8, FARSA, CYP2U1, RPL17P20, RFC4, RP11-360D2.2, ZC3H15, PGP, GS1-21A4.2, C1D, TTLL2, SLC28A2, WASHC2FP, STK11IP, CTC-505O3.1, CIMIP5, TNR, TDG, GAPDHP67, TBC1D3B,
EYS, ADRM1, MRTO4, SLBP, SNRPC, MARK2P9, AMPD2, METTL21EP, RP11-234N17.1, ILF2, GUCA1A, NEDD1, HNRNPH1P3, CHTF18, TESK2, CCDC82, RPL39P5, GPR179, SSBP1, RP11-402P6.13, RHBDD3, GAGE1, EMP3, MRGPRX3, DNAJC4

Transcription factor: ZNF341 (zinc finger protein 341)
